PMC4872954 F1
Homo sapiens, Enrichr library PFOCR Pathways 2023

Study: PMC4872954
Set type: genes read from a pathway figure of a published paper
Resource: https://pfocr.wikipathways.org/

Genes (11):
- IL6R (interleukin 6 receptor)
- JAK1 (Janus kinase 1)
- JAK2 (Janus kinase 2)
- LEP (leptin)
- MYD88 (MYD88 innate immune signal transduction adaptor)
- STAT3 (signal transducer and activator of transcription 3)
- TAB1 (TGF-beta activated kinase 1 (MAP3K7) binding protein 1)
- TAB2 (TGF-beta activated kinase 1 (MAP3K7) binding protein 2)
- TRADD (TNFRSF1A associated via death domain)
- TRAF2 (TNF receptor associated factor 2)
- TRAF6 (TNF receptor associated factor 6)
